# MP:0002665 decreased circulating corticosterone level

Organism: Mus musculus
Source: Enrichr library MGI Mammalian Phenotype 2017
Set type: genes associated with a phenotype

Genes (32):
Acd, Avpr1b, Clock, Crebrf, Crh, Crhr1, Crtc2, Cyp11a1, Cyp11b1, Fkbp5, H6pd, Hmgn1, Hmgn3, Hsd11b1, Ifitm1, Il1b, Ldlr, Lipc, Mc2r, Nnt, Npy2r, Nr3c1, Ntrk2, Pomc, Selenom,
Slc23a2, Star, Tacr1, THUMPD3-AS1, Tlr2, Tsc22d3, Zscan10
